Organism: Homo sapiens
Source: DSigDB
Evidence: PubChem bioassay activity

Targets (5):
- PPARG (peroxisome proliferator activated receptor gamma): Potency 44.6684 uM
- NR1I2 (nuclear receptor subfamily 1 group I member 2): Potency 28.1838 uM; Potency 39.8107 uM
- TDP1 (tyrosyl-DNA phosphodiesterase 1): Potency 21.6899 uM
- HPGD (15-hydroxyprostaglandin dehydrogenase): Potency 5.6234 uM
- AHR (aryl hydrocarbon receptor): Potency 4.8558 uM; AhR Potency (uM) 20.674 uM

Compound: FENAMIPHOS
